# SEPTIN9-DT

Organism: Homo sapiens
Source: Enrichr library lncHUB lncRNA Co-Expression
Set type: genes whose expression correlates most with the named gene across public RNA-seq samples
Resource: https://amp.pharm.mssm.edu/lnchub/

Genes (100):
ACOXL ACSM6 ADIRF ALG1L1P ALS2CL ANKRD65 AQP3 ARHGAP23 ASCC2 ATP1A4 BCAT2 BICDL2 BLCAP BTBD16 CAPNS2 CARD11 CBY2 CLMB CNKSR1 ESRP2 EVPL FAM110A FOXQ1 GGT6 GJB4
GNA15 GRHL3 HAS3 HOXA1 ID1 IFITM10 INKA1 JMJD7 JRK KRT7 KRTAP5-10 KRTAP5-9 LAD1 MKRN2OS NADSYN1 NECTIN4 NIPAL4 OR13A1 OR5M11 OR9K2 OVOL1 PADI3 PERM1 PHLDB3 PLA2G2F
PLEKHH3 PLEKHN1 PPARG PPFIBP2 PPP1R13L PPP1R37 PROM2 PSCA PTK6 RAB25 RAPGEFL1 RHBDL2 RNF223 S100A11 S100A6 S100P SDC1 SERINC2 SH2D3A SH3GLB2 SIRT7 SNCG SNX31 SPOCD1 SRC
SSH3 SYT8 SYTL1 TBC1D3 TBC1D3C TBC1D3D TBC1D3E TBC1D3F TBC1D3G TBC1D3H TBC1D3I TBC1D3K TBC1D3L TBX6 TINAGL1 TMC7 TMEM184A TMEM40 TMPRSS4 TNFAIP2 TNFRSF21 TRAK1 VSIG2 WNT7B ZNF440
